GO term: negative regulation of protein localization to nucleolus
Species: Saccharomyces cerevisiae S288C
Database: Gene Ontology annotations
Description: Any process that stops, prevents or reduces the frequency, rate or extent of protein localization to nucleolus.
Identifier: GO:1904750
Synonyms: down regulation of protein localisation in nucleolus; down regulation of protein localisation to nucleolus; down regulation of protein localization in nucleolus; down regulation of protein localization to nucleolus; down-regulation of protein localisation in nucleolus; down-regulation of protein localisation to nucleolus
Parent terms: is a negative regulation of protein localization to nucleus; is a regulation of protein localization to nucleolus
Regulates: negatively regulates protein localization to nucleolus
Aspect: biological process
Evidence codes: IGI genetic interaction; IMP mutant phenotype

Genes annotated directly (7):
- SPS1 (putative serine/threonine protein kinase SPS1): involved in, IMP (happens during meiotic anaphase II; has input CDC14) PMID:32788308
- CDC15 (serine/threonine protein kinase CDC15): involved in, IMP (happens during meiotic anaphase II; has input CDC14) PMID:32788308
- SPO12 (Spo12p): involved in, IGI with MCD1, ESP1 (happens during mitotic anaphase A; has input CDC14) PMID:14551257; IGI with BNS1 (happens during mitotic anaphase A; has input CDC14) PMID:14551257; IGI with CDC5 (happens during mitotic anaphase A; has input CDC14) PMID:14551257; IGI with SLK19 (happens during mitotic anaphase A; has input CDC14) PMID:14551257; 1 more
- CDC5 (polo kinase CDC5): involved in, IGI with SPO12, BNS1 (happens during mitotic anaphase A; has input CDC14) PMID:14551257; IGI with MCD1, ESP1 (happens during mitotic anaphase A; has input CDC14) PMID:14551257; IGI with SLK19 (happens during mitotic anaphase A; has input CDC14) PMID:14551257; IMP (has input CDC14) PMID:14551257
- BNS1 (Bns1p): involved in, IGI with SPO12 (happens during mitotic anaphase A; has input CDC14) PMID:14551257
- TEM1 (Ras family GTPase TEM1): involved in, IMP (has input CDC14) PMID:10219244
- ESP1 (separase): involved in, IMP (has input CDC14) PMID:14551257
